resistance to chemicals: increased (pradimicin)
Saccharomyces cerevisiae S288C, Saccharomyces Genome Database phenotype annotations

Parent terms: is a resistance to chemicals: increased

Genes whose perturbation gives this phenotype (2):
- SLN1 (histidine kinase): reduction of function, classical genetics PMID:15665496
- YPD1 (Ypd1p): reduction of function, classical genetics PMID:15665496
